AT1G24250
Arabidopsis thaliana, AGRIS AtRegNet

DAP-seq targets, PMID 27203113 (2107):
AARE, ABA4, ABC4, ABCA12, ABCB17, ABCB18, ABCB19, ABCB2, ABCB21, ABCB3, ABCF1, ABCG1, ABCG12, ABCG13, ABCG33, ABCG34, ABCI16, ABF2, ABI1, ACBP3, ACC1, ACLA-2, ACLB-1, ACO2, ACR10,
ACS5, ACS9, ADAP, ADL6, ADS1, ADS2, ADS4, ADT5, AFB5, AFH1, AFH14, AGF1, AGF2, AGL16, AGL26, AGL36, AGL77, AGL86, AGL87, AGL92, AGO10, AGO2, AGP19, AHP1, AK-HSDH II,
AKN2, AL7, ALATS, ALB1, ALB4, ALDH3F1, ALDH7B4, ALMT6, ALN, ALPHA-VPE, ALY2, ALY3, AME3, AMT1;4, AO4, AOP1, AOP3, AP19, APK2A, APRR6, APT1, APX1, AR791, ARAD1, ARI8,
ARK3, ARO4, ASL15, AT-HF, AT1G01471, AT1G01725, AT1G02360, AT1G02391, AT1G02630, AT1G02650, AT1G03030, AT1G03070, AT1G03545, AT1G03620, AT1G04200, AT1G04230, AT1G04680, AT1G04850, AT1G05061, AT1G05136, AT1G05650, AT1G06149, AT1G06250, AT1G06880, AT1G07520,
AT1G07580, AT1G07728, AT1G08005, AT1G08910, AT1G09280, AT1G09310, AT1G09400, AT1G09510, AT1G09660, AT1G09665, AT1G09890, AT1G10020, AT1G10140, AT1G10150, AT1G10385, AT1G10400, AT1G10410, AT1G10750, AT1G10890, AT1G11050, AT1G11090, AT1G11170, AT1G11360, AT1G11925, AT1G12030,
AT1G12080, AT1G12390, AT1G13550, AT1G14270, AT1G14890, AT1G15370, AT1G15680, AT1G15810, AT1G16489, AT1G16870, AT1G17820, AT1G17960, AT1G18060, AT1G18130, AT1G18280, AT1G18360, AT1G18460, AT1G19397, AT1G19450, AT1G20220, AT1G20570, AT1G20670, AT1G20816, AT1G20880, AT1G21380,
AT1G21520, AT1G21530, AT1G21560, AT1G21630, AT1G21730, AT1G21780, AT1G21975, AT1G22060, AT1G22067, AT1G22350, AT1G22410, AT1G22550, AT1G22610, AT1G22882, AT1G22890, AT1G24010, AT1G24290, AT1G25460, AT1G26208, AT1G26270, AT1G26660, AT1G26680, AT1G26890, AT1G26920, AT1G26921,
AT1G27530, AT1G28000, AT1G28002, AT1G28090, AT1G28240, AT1G28323, AT1G28530, AT1G28680, AT1G29290, AT1G29320, AT1G29350, AT1G29500, AT1G29560, AT1G29660, AT1G29790, AT1G29880, AT1G30090, AT1G30757, AT1G30820, AT1G30910, AT1G31050, AT1G31300, AT1G31370, AT1G31400, AT1G31440,
AT1G31530, AT1G31870, AT1G32020, AT1G32090, AT1G32120, AT1G32650, AT1G32740, AT1G32763, AT1G33080, AT1G33170, AT1G33250, AT1G33510, AT1G33930, AT1G34042, AT1G34100, AT1G34400, AT1G34470, AT1G35050, AT1G35220, AT1G35510, AT1G35830, AT1G36060, AT1G36070, AT1G36150, AT1G36190,
AT1G36225, AT1G36675, AT1G36730, AT1G36732, AT1G36745, AT1G36942, AT1G36980, AT1G40104, AT1G41835, AT1G42400, AT1G42480, AT1G43020, AT1G43145, AT1G43766, AT1G43777, AT1G43781, AT1G44760, AT1G44920, AT1G44990, AT1G45010, AT1G45163, AT1G47655, AT1G47660, AT1G47740, AT1G47970,
AT1G48090, AT1G48100, AT1G48330, AT1G48750, AT1G48840, AT1G48990, AT1G49000, AT1G49250, AT1G49560, AT1G49580, AT1G49640, AT1G49750, AT1G49930, AT1G50020, AT1G50140, AT1G50930, AT1G51230, AT1G51300, AT1G51750, AT1G52060, AT1G52140, AT1G52315, AT1G52320, AT1G52390, AT1G52420,
AT1G52470, AT1G52490, AT1G52565, AT1G52630, AT1G52730, AT1G52855, AT1G52860, AT1G53345, AT1G53440, AT1G53600, AT1G53630, AT1G53690, AT1G54020, AT1G54215, AT1G54380, AT1G54610, AT1G54730, AT1G54775, AT1G55210, AT1G55240, AT1G55265, AT1G55270, AT1G55546, AT1G55770, AT1G56020,
AT1G56030, AT1G56120, AT1G56230, AT1G56540, AT1G57720, AT1G57835, AT1G57906, AT1G58070, AT1G58150, AT1G58220, AT1G58235, AT1G58248, AT1G58390, AT1G59453, AT1G59710, AT1G59910, AT1G60240, AT1G60480, AT1G60520, AT1G60590, AT1G60783, AT1G60995, AT1G61150, AT1G61260, AT1G61270,
AT1G61740, AT1G61760, AT1G61890, AT1G62030, AT1G62320, AT1G62790, AT1G62880, AT1G62981, AT1G63040, AT1G63110, AT1G63590, AT1G63720, AT1G64270, AT1G64590, AT1G64600, AT1G64610, AT1G64625, AT1G65560, AT1G65810, AT1G66130, AT1G66480, AT1G66780, AT1G66990, AT1G67623, AT1G68110,
AT1G68420, AT1G68568, AT1G68680, AT1G68780, AT1G68810, AT1G69080, AT1G69130, AT1G69460, AT1G69523, AT1G69840, AT1G70130, AT1G70360, AT1G70420, AT1G71070, AT1G71360, AT1G71866, AT1G71950, AT1G72430, AT1G72460, AT1G72620, AT1G73090, AT1G73350, AT1G73390, AT1G73470, AT1G73620,
AT1G73885, AT1G74055, AT1G74060, AT1G74120, AT1G74790, AT1G75090, AT1G75230, AT1G75610, AT1G75670, AT1G75770, AT1G75870, AT1G75900, AT1G76050, AT1G76240, AT1G76510, AT1G76550, AT1G77020, AT1G77090, AT1G77131, AT1G77145, AT1G77330, AT1G77480, AT1G77500, AT1G77580, AT1G78780,
AT1G78850, AT1G79420, AT1G79970, AT1G80220, AT1G80230, AT1G80280, AT1G80320, AT2G01010, AT2G01023, AT2G01175, AT2G01275, AT2G01667, AT2G01800, AT2G01840, AT2G01900, AT2G02440, AT2G02630, AT2G02835, AT2G02880, AT2G03270, AT2G03390, AT2G04400, AT2G04700, AT2G04810, AT2G04930,
AT2G05530, AT2G05803, AT2G05810, AT2G07270, AT2G07510, AT2G07570, AT2G07687, AT2G07811, AT2G07880, AT2G08986, AT2G10030, AT2G10120, AT2G10256, AT2G10990, AT2G11670, AT2G12000, AT2G13705, AT2G14255, AT2G14520, AT2G14692, AT2G14760, AT2G14860, AT2G14940, AT2G15240, AT2G15420,
AT2G15815, AT2G16050, AT2G16110, AT2G16140, AT2G16225, AT2G16230, AT2G16535, AT2G16630, AT2G16750, AT2G16980, AT2G17160, AT2G17500, AT2G17556, AT2G17723, AT2G17880, AT2G17920, AT2G18150, AT2G18190, AT2G18900, AT2G18970, AT2G19390, AT2G19796, AT2G20070, AT2G20250, AT2G20420,
AT2G20790, AT2G20921, AT2G21640, AT2G21905, AT2G22320, AT2G22340, AT2G22400, AT2G22510, AT2G22620, AT2G22660, AT2G23060, AT2G23093, AT2G23230, AT2G23270, AT2G23400, AT2G23700, AT2G23755, AT2G23860, AT2G23910, AT2G24140, AT2G24310, AT2G24395, AT2G24580, AT2G24700, AT2G24761,
AT2G25450, AT2G25605, AT2G25650, AT2G26160, AT2G26450, AT2G26455, AT2G26750, AT2G26790, AT2G26800, AT2G27285, AT2G27360, AT2G27540, AT2G27900, AT2G28050, AT2G28130, AT2G28540, AT2G28625, AT2G28940, AT2G29610, AT2G29670, AT2G29860, AT2G30100, AT2G30115, AT2G30560, AT2G30630,
AT2G30830, AT2G31370, AT2G31790, AT2G32110, AT2G32275, AT2G32710, AT2G32785, AT2G32970, AT2G33260, AT2G33420, AT2G33970, AT2G34310, AT2G35090, AT2G35130, AT2G35260, AT2G35345, AT2G35615, AT2G36090, AT2G36295, AT2G36410, AT2G36500, AT2G36810, AT2G37150, AT2G37520, AT2G37585,
AT2G37700, AT2G37930, AT2G38100, AT2G38152, AT2G38255, AT2G38304, AT2G38600, AT2G38830, AT2G38995, AT2G39000, AT2G39300, AT2G39975, AT2G40120, AT2G40240, AT2G40250, AT2G40280, AT2G40360, AT2G40802, AT2G41080, AT2G41170, AT2G42020, AT2G42100, AT2G42520, AT2G42780, AT2G42975,
AT2G43260, AT2G43720, AT2G43800, AT2G43880, AT2G44130, AT2G44140, AT2G44250, AT2G44330, AT2G44420, AT2G44820, AT2G45010, AT2G45360, AT2G46160, AT2G46420, AT2G46915, AT2G47010, AT2G47530, AT2G47790, AT2G47970, AT2G48130, AT3G01560, AT3G01710, AT3G01870, AT3G01920, AT3G02065,
AT3G02650, AT3G02750, AT3G02880, AT3G03030, AT3G03130, AT3G03150, AT3G03360, AT3G03510, AT3G03680, AT3G03776, AT3G03890, AT3G04590, AT3G05155, AT3G05230, AT3G05260, AT3G05390, AT3G05500, AT3G05640, AT3G05670, AT3G05675, AT3G05770, AT3G06280, AT3G06530, AT3G06545, AT3G06670,
AT3G07270, AT3G07530, AT3G07620, AT3G08530, AT3G08570, AT3G08600, AT3G09250, AT3G09385, AT3G09980, AT3G10116, AT3G10185, AT3G10240, AT3G10680, AT3G10720, AT3G10820, AT3G10915, AT3G10930, AT3G10990, AT3G11150, AT3G11210, AT3G11250, AT3G11280, AT3G11450, AT3G12130, AT3G12650,
AT3G12775, AT3G12900, AT3G13225, AT3G13760, AT3G13990, AT3G14480, AT3G14600, AT3G15010, AT3G15110, AT3G15534, AT3G15590, AT3G16670, AT3G16680, AT3G16850, AT3G16940, AT3G17500, AT3G17620, AT3G17640, AT3G17780, AT3G18250, AT3G18350, AT3G19010, AT3G19320, AT3G19330, AT3G19400,
AT3G19460, AT3G19508, AT3G19540, AT3G19895, AT3G19940, AT3G19970, AT3G20030, AT3G20150, AT3G20260, AT3G20280, AT3G20650, AT3G20800, AT3G20898, AT3G21080, AT3G21650, AT3G21755, AT3G21810, AT3G21900, AT3G22210, AT3G22810, AT3G23085, AT3G23175, AT3G23300, AT3G23450, AT3G23620,
AT3G23770, AT3G23850, AT3G23860, AT3G23930, AT3G24030, AT3G24060, AT3G24190, AT3G24490, AT3G24517, AT3G24710, AT3G25480, AT3G25795, AT3G25810, AT3G25990, AT3G26610, AT3G26720, AT3G27100, AT3G27110, AT3G27321, AT3G27450, AT3G27570, AT3G27600, AT3G28040, AT3G28280, AT3G28460,
AT3G28610, AT3G28720, AT3G29630, AT3G29680, AT3G29774, AT3G29787, AT3G30335, AT3G30460, AT3G30520, AT3G30714, AT3G31970, AT3G32030, AT3G33009, AT3G33055, AT3G33058, AT3G33169, AT3G39935, AT3G41979, AT3G42050, AT3G42090, AT3G42148, AT3G42653, AT3G42660, AT3G42810, AT3G43040,
AT3G43123, AT3G43240, AT3G43315, AT3G43654, AT3G43960, AT3G44050, AT3G44370, AT3G44450, AT3G44765, AT3G44770, AT3G44950, AT3G45090, AT3G45220, AT3G45490, AT3G45577, AT3G45770, AT3G45800, AT3G45940, AT3G46110, AT3G46260, AT3G46280, AT3G46360, AT3G46370, AT3G46470, AT3G46490,
AT3G46500, AT3G46920, AT3G47180, AT3G47200, AT3G48120, AT3G48235, AT3G48410, AT3G48460, AT3G48510, AT3G48745, AT3G49051, AT3G49140, AT3G49220, AT3G49280, AT3G49305, AT3G49450, AT3G49744, AT3G49820, AT3G50150, AT3G50180, AT3G50230, AT3G50625, AT3G50690, AT3G50720, AT3G50780,
AT3G52170, AT3G53820, AT3G54200, AT3G54270, AT3G55470, AT3G55710, AT3G55840, AT3G56260, AT3G56370, AT3G56890, AT3G57030, AT3G57400, AT3G57958, AT3G58140, AT3G58165, AT3G58430, AT3G58800, AT3G58830, AT3G59000, AT3G60060, AT3G60080, AT3G60450, AT3G60560, AT3G60920, AT3G61028,
AT3G61400, AT3G61500, AT3G62080, AT3G62240, AT3G62270, AT3G62860, AT4G00160, AT4G00225, AT4G00232, AT4G00390, AT4G00413, AT4G00590, AT4G01000, AT4G01150, AT4G01760, AT4G01860, AT4G02090, AT4G02100, AT4G02210, AT4G02360, AT4G02410, AT4G03100, AT4G03113, AT4G03380, AT4G03420,
AT4G03876, AT4G04150, AT4G04405, AT4G05040, AT4G05140, AT4G06522, AT4G06528, AT4G06534, AT4G06599, AT4G06700, AT4G06708, AT4G08270, AT4G08340, AT4G08550, AT4G08600, AT4G08657, AT4G08868, AT4G09450, AT4G09630, AT4G10160, AT4G10280, AT4G10470, AT4G10510, AT4G10620, AT4G11190,
AT4G11270, AT4G11290, AT4G11440, AT4G11450, AT4G11642, AT4G11950, AT4G12450, AT4G12690, AT4G12740, AT4G12790, AT4G12870, AT4G12930, AT4G12980, AT4G12990, AT4G13050, AT4G13120, AT4G13210, AT4G13265, AT4G13400, AT4G13445, AT4G13450, AT4G13470, AT4G13495, AT4G13580, AT4G14060,
AT4G14190, AT4G14301, AT4G14415, AT4G14420, AT4G14746, AT4G15120, AT4G15545, AT4G15590, AT4G15970, AT4G16008, AT4G16100, AT4G16220, AT4G16230, AT4G16240, AT4G16360, AT4G16660, AT4G16720, AT4G16750, AT4G16765, AT4G17483, AT4G17650, AT4G17800, AT4G17990, AT4G18280, AT4G18425,
AT4G18540, AT4G18820, AT4G19160, AT4G19360, AT4G19370, AT4G19633, AT4G20080, AT4G20100, AT4G20200, AT4G20320, AT4G20470, AT4G20760, AT4G20880, AT4G21060, AT4G21520, AT4G21920, AT4G22066, AT4G22214, AT4G22485, AT4G22490, AT4G23040, AT4G23510, AT4G23590, AT4G23720, AT4G23740,
AT4G24130, AT4G24480, AT4G24790, AT4G24840, AT4G24970, AT4G25370, AT4G25920, AT4G25940, AT4G26055, AT4G26380, AT4G26820, AT4G27720, AT4G28000, AT4G28460, AT4G28870, AT4G28900, AT4G29030, AT4G29250, AT4G29260, AT4G29640, AT4G29650, AT4G30470, AT4G30990, AT4G31080, AT4G31140,
AT4G31150, AT4G31210, AT4G31660, AT4G31690, AT4G31880, AT4G31930, AT4G32120, AT4G32342, AT4G32360, AT4G32640, AT4G32800, AT4G33180, AT4G33390, AT4G33540, AT4G33960, AT4G34065, AT4G34412, AT4G34600, AT4G34750, AT4G34810, AT4G35120, AT4G35130, AT4G35680, AT4G35850, AT4G36550,
AT4G36610, AT4G36648, AT4G36860, AT4G37100, AT4G37850, AT4G37900, AT4G38540, AT4G38710, AT4G38810, AT4G39550, AT4G39580, AT4G39720, AT4G39838, AT4G40045, AT4G40050, AT59, AT5G01225, AT5G01660, AT5G01670, AT5G01910, AT5G02460, AT5G02540, AT5G02580, AT5G02890, AT5G03380,
AT5G03460, AT5G03620, AT5G03668, AT5G03750, AT5G03810, AT5G03820, AT5G03870, AT5G04060, AT5G04170, AT5G04267, AT5G04310, AT5G04730, AT5G04980, AT5G05140, AT5G05550, AT5G05790, AT5G06220, AT5G06440, AT5G06700, AT5G06730, AT5G06750, AT5G06830, AT5G07310, AT5G07430, AT5G07670,
AT5G07800, AT5G07820, AT5G07960, AT5G08250, AT5G08430, AT5G08565, AT5G08760, AT5G10278, AT5G10970, AT5G11730, AT5G12470, AT5G13140, AT5G13200, AT5G13250, AT5G13340, AT5G13548, AT5G14150, AT5G14230, AT5G14240, AT5G14700, AT5G14920, AT5G15140, AT5G15340, AT5G15790, AT5G15880,
AT5G16010, AT5G16235, AT5G16300, AT5G16330, AT5G16470, AT5G16890, AT5G17090, AT5G17160, AT5G18600, AT5G18650, AT5G18730, AT5G18920, AT5G19060, AT5G19100, AT5G19210, AT5G19473, AT5G19485, AT5G19590, AT5G20130, AT5G21110, AT5G22040, AT5G22355, AT5G22390, AT5G22480, AT5G22820,
AT5G22850, AT5G22930, AT5G23130, AT5G23180, AT5G23360, AT5G23380, AT5G23460, AT5G23510, AT5G23540, AT5G24760, AT5G24870, AT5G25360, AT5G25430, AT5G25590, AT5G25625, AT5G25630, AT5G25950, AT5G26070, AT5G26114, AT5G26250, AT5G26620, AT5G26630, AT5G26731, AT5G26810, AT5G26840,
AT5G27400, AT5G27505, AT5G27770, AT5G27800, AT5G28190, AT5G28295, AT5G28642, AT5G28673, AT5G28845, AT5G28910, AT5G28960, AT5G31122, AT5G31804, AT5G31821, AT5G31838, AT5G32112, AT5G32825, AT5G35230, AT5G35240, AT5G35341, AT5G35450, AT5G35735, AT5G35805, AT5G35890, AT5G36920,
AT5G37000, AT5G37140, AT5G37320, AT5G37540, AT5G37550, AT5G37610, AT5G37710, AT5G37920, AT5G38037, AT5G38197, AT5G38383, AT5G38396, AT5G39000, AT5G39200, AT5G39600, AT5G40110, AT5G40270, AT5G40500, AT5G40570, AT5G40590, AT5G40790, AT5G40800, AT5G40920, AT5G41320, AT5G41491,
AT5G41590, AT5G42053, AT5G42310, AT5G42370, AT5G42620, AT5G42635, AT5G42670, AT5G42950, AT5G43440, AT5G43455, AT5G43460, AT5G44585, AT5G44690, AT5G44760, AT5G44860, AT5G45180, AT5G45290, AT5G45500, AT5G45530, AT5G45715, AT5G45720, AT5G45990, AT5G46530, AT5G46870, AT5G46910,
AT5G46915, AT5G47000, AT5G47060, AT5G47330, AT5G47350, AT5G48175, AT5G48205, AT5G48360, AT5G48370, AT5G48470, AT5G48560, AT5G48710, AT5G48900, AT5G49350, AT5G49420, AT5G49640, AT5G49690, AT5G49860, AT5G50010, AT5G50011, AT5G50012, AT5G50170, AT5G50460, AT5G51030, AT5G51105,
AT5G51470, AT5G51580, AT5G51780, AT5G52390, AT5G52415, AT5G52770, AT5G52901, AT5G53150, AT5G53500, AT5G53710, AT5G53780, AT5G54000, AT5G54045, AT5G54148, AT5G54150, AT5G55040, AT5G55320, AT5G55340, AT5G55350, AT5G55620, AT5G55980, AT5G56350, AT5G56400, AT5G56690, AT5G56850,
AT5G56900, AT5G57120, AT5G57790, AT5G58150, AT5G58400, AT5G58420, AT5G58490, AT5G58510, AT5G58530, AT5G58540, AT5G58750, AT5G59020, AT5G59105, AT5G59210, AT5G59250, AT5G59330, AT5G59480, AT5G59670, AT5G59740, AT5G60060, AT5G60140, AT5G60310, AT5G60460, AT5G60530, AT5G60820,
AT5G61050, AT5G61090, AT5G61750, AT5G61835, AT5G61890, AT5G61940, AT5G62210, AT5G62710, AT5G62750, AT5G62900, AT5G62970, AT5G63270, AT5G64450, AT5G64540, AT5G65030, AT5G65166, AT5G65220, AT5G65650, AT5G65660, AT5G65980, AT5G66070, AT5G66211, AT5G66558, AT5G66560, AT5G67050,
AT5G67130, AT5G67350, AT5G67430, AT5MAT, AtCaN2, ATG6, ATHAL3B, AtIPCS1, ATM, ATML1, ATPP2-B3, ATPUP20, ATU2AF65A, AUX1, AVA-P1, BAM5, BAM6, BBM, BCAT-1, BCAT4, BCDH BETA1, BDG1, BEN1, BET9, BGAL12,
BGAL5, BGAL9, BGLU1, BGLU18, BGLU24, BGLU28, BGLU42, BGLU43, bHLH093, BHLH100, BHLH101, BIM1, BIM3, BIN2, BIO1, BIP1, BLH11, BNQ2, BOA, BOB1, BPC2, BRG1, BRI1, BUB3.1, BXL2,
bZIP42, BZIP9, BZS1, CAD9, CAMS1, Cand8, CAX3, CAX6, CB5-B, CBL, CBR, CBSX3, CCB3, CDC20.2, CER1, CER10, CER2, CER3, CER4, CESA4, CH1, CHX19, CHX9, CHY1, cICDH,
CID3, CID4, CINV1, CIP111, CIP4, CIPK19, CIPK4, CIPK9, ckl10, CKX7, CLE20, CLE5, CLH1, CLL2, CLPX, CLT2, CLUB, CML23, CNBT1, CORI3, CPD, cpHsc70-1, CPK27, CPK34, CPL2,
CPL5, CPSF160, CR4, CRF4, CRLK1, CRR4, CSLC6, CSLE1, CSR1, CTC1, CUC1, cwINV6, CWLP, CYCA2;1, CYCD1;1, CYCD3;1, CYCD4;1, CYP702A1, CYP705A22, CYP708A2, CYP710A3, CYP712A2, CYP716A2, CYP71B38, CYP71B5,
CYP77A9, CYP77B1, CYP82F1, CYP86A1, CYP86C1, CYP89A6, CYP96A12, CYP96A15, CYP96A4, D6PK, DCL4, DDB1A, ddf2, DFB, DHNAT1, DIN10, DIN11, DIN9, DIR5, DJ1F, DL3, DMS11, DMS3, DOF4.5, DPB,
DRG1, DUF2, DUR3, EC1.5, ECI1, ECT11, EDA4, EDA40, EDA41, EDS16, EDS5, EHD1, EIF3K, EIL2, ELC-Like, ELF5, ELF6, EMB1135, EMB1144, emb1211, emb1417, EMB1444, emb1997, emb2004, emb2458,
emb2738, EMB2799, EMB3012, EMB3101, EMB3123, EMB3131, EMB3135, ENDO3, ENODL18, ENODL20, ERD2B, ERDL6, ERF1-3, ERF12, ERF38, ERG28, ERO2, ESC, ESP, ESP3, ET2, ETR2, EXGT-A3, EXL2, EXO70C2,
EXO70D2, EXO70G1, EXPA10, EXPA11, EXPA21, EXPA4, EXPA9, EXPB1, EXPB2, FAB1B, FAP3, FBH1, FdC1, FEI1, FEI2, FH3, FHL, FHY3, FIP2, FKBP13, FKD1, FLA13, FLN1, FNR1, FOLK,
FTM1, FTSH6, FUS3, FUT6, G2484-1, GA2, GA20OX5, GAPA, GASA5, GATA27, GAUT14, GAUT4, GDH1, GEM, GER1, GEX1, GH3.17, GH9B7, GH9C2, GIP1, GK-1, GL2, GLIP2, GLN1.3, GLP7,
GLR2.8, GLT1, GLY3, GolS1, GOX2, GPAT4, GPAT6, GPAT7, GPAT8, GPX2, GPX6, GR-RBP1, GR1, GRF3, GRF4, GRF8, GRP23, GRP2B, GSL12, GSTF11, GSTL3, GT18, GUN1, GUT15, HAC12,
HAG1, HAP2, HAT22, HAT3.1, HB-3, HB-7, HB21, HB30, HB31, HCF152, HCS2, HDA6, HDG1, HDG11, HEC3, HEMG2, HEN4, HHP1, HHP2, HIPP21, HIR2, HIS1-3, HKL1, HMGS, HR2,
HRD, HSL2, HSP60-3A, HTA11, HTA12, HTH, HVA22K, IAA14, IAA19, IAA32, IAA9, IAGLU, IAR4, ICL, ICME-LIKE1, ICR1, IDD16, IDL5, ILL5, ILL6, IMPA-7, IPT6, IPT7, IPT8, IQD23,
IQD3, IRX14, IRX14-L, IRX15-L, IRX3, J20, JAZ1, JAZ3, JP630, JR1, KAT1, KAT2, KCR2, KCS10, KCS12, KCS2, KCS20, KCS8, KELP, KICP-02, KNAT3, LAC1, LAC3, LACS1, LACS9,
LAP2, LARP1a, LBD2, LBD25, LBD32, LBD37, LCR11, LCR19, LCR35, LCR37, LCR49, LCR56, LCR76, LCR84, LCV3, LDL3, LFR, LFY, LIL3:1, LIL3:2, LINC1, LOX4, LP1, LPPepsilon2, LPR1,
LSH4, LSH9, LTP2, LTP3, LTP4, LTP5, LTPG1, LTPG2, LUG, LUL1, LUL4, LYK5, LysoPL2, MAA3, MAPKKK18, MAT3, MBD10, MBR1, MCM6, MDAR4, MEE13, MEE15, MEE16, MEE25, MEE57,
MEE69, MEE8, MEF7, MEF9, MEKK3, MES11, MES13, MES6, MES7, MGT10, MGT5, MIF3, MIND, MIPS2, MIR157c, MIR168a, MIR839, MIR857, MIR863, MIR867, MIR869, ML1, MLO12, MLO7, MMH-1,
MMT, MOR1, MORF4, MOT1, MPPBETA, MPS1, MRN1, MS1, MS3, MSL4, MSR2, MSS1, MTHFR1, MTHFR2, MTK, MUG8, MUM4, MYB119, MYB32, MYB36, MYB3R-5, MYB4, MYB52, MYB53, MYB54,
MYB58, MYB6, MYB66, MYB70, MYB73, MYB77, MYB83, MYB92, MYC2, NAC036, NAC038, NAC058, NAC060, NAC097, NADK2, NAGK, NAXT1, NCED5, NDT1, NEK3, NEK5, NF-YA2, NF-YA7, NF-YB2, NF-YC4,
NF-YC7, NFS1, NHL1, NIA2, NIK1, NIP1;2, NIP4;2, NIT1, NOV, NPC3, NPGR2, NRPB3, NSH3, NST-K1, NTMC2T4, NTRB, NUB1, NUDT17, NUDT22, NUDT6, NUDX23, OCT2, OCT4, OEP16-3, OFP15,
OPT1, OPT9, ORP4A, ORTHL, OTLD1, OTP85, PA200, PAA2, PAB1, PAD2, PAF2, PAL1, PAL2, PANK1, PAP14, PAP29, PAP8, PARG2, PAS1, PAS2, PBL1, PBS3, PCS1, PDF1.5, PDF2,
PDH-E1 ALPHA, PDK1, PDLP3, PDLP7, PDX1.2, PERK4, PEX4, PFA-DSP2, PGI1, PGP10, PGSIP3, PHB, PHL1, PHO1;H1, PHO2, PHOT2, PHV, PID, PIS1, PIT1, PKDM7D, PLL4, PLL5, PLP3b, PLP8,
PME2, PME44, PMI1, PMT1, PMZ, PnsB5, POLGAMMA1, POR C, PORA, PP2-A11, PP2-B1, PP2-B11, PP2-B5, PP2C5, PPDK, PPI1, PPOX, PPX2, PRR5, PSK4, PTAC7, PUB39, PWD, PYL2, PYL6,
QUL1, QWRF7, RAB1A, RABG3c, RACK1B_AT, RAD23D, RALFL22, RALFL5, RAN3, RAP2.11, RAP2.4, RAP2.6, RARE1, RAV1, RBK1, RBL, RBOH F, RBOHD, RBP31, RCA, RCD1, RCF3, RCI2B, RD21A, RECQSIM,
RER1, RGF6, RGL1, RGXT3, RHA2A, RHL1, RHON1, RIN2, RIN4, RING, RIP2, RIP5, RKD1, RKL1, RLK902, RLP11, RLP13, RLP20, RLP27, RLP29, RLP32, RLP6, ROP1, ROPGAP3, RPA,
RPF2, RR1, RR20, RSL2, RSL4, RTFL15, RTFL21, RTV1, RUB1, RUP2, RUS2, RUXF, RWP1, SAHH2, SAL2, SAMC1, SAMDC, SAP7, SAPX, SAUR15, SBE2.1, SCAB1, SCL30, SCL33, scpl10,
SCPL15, scpl29, SCPL34, SCPL45, scpl48, SD1-29, SD2-5, SDP6, SDR2, SEC3B, SEC6, SEH, SEP4, SESA4, SHM4, SHV2, SIGC, SK1, SK13, SK21, SK32, sks5, SMO2-1, SNC1, SOS2,
SOT17, SPA3, SPCH, SPL1, SPT, SQP1, SRC2, SRF5, SS3, SSL1, SSL3, SSR16, STO, STR16, STT3B, STY1, STY2, STZ, SUB, SUB1, SUC2, SUS4, SUS5, SUVH4, SVB,
SVP, SYP61, SYP73, TAF11b, TAF8, TBL9, TCP11, TCX2, TDP1, TDR1, TEL1, TEM1, TET5, TFL2, TGA3, THA1, THE1, THI2.2, THO5, THY-1, TIC, TIC110, TIFY8, TIM, TKPR2,
TLP5, TLP6, TMO6, tny, TOC75-I, TOC75-IV, TPI, TPK1, TPK4, TPPD, TPR1, TPS11, TPX1, TRP1, TRX-M4, TRX3, TSBtype2, TT2, TTG2, TTL3, TY1, U6-1, UAP56a, UBC10, UBC28,
UBP8, UBQ7, UBQ9, UCN, UCNL, UGLYAH, UGT71B5, UGT73C2, UGT76E2, UGT84A1, UMAMIT29, UMAMIT35, UMAMIT36, UMAMIT39-psi, UMAMIT7, UNE1, UPF3, UTR3, UXS4, VHA-A1, VHA-A3, VIP4, VLN3, VPS41, VPS46.1,
VRN1, VSR2, WAK1, WES1, WIH1, WLIM2b, WRKY11, WRKY41, WRKY42, WRKY46, WRKY56, WRKY62, WSD1, XBAT34, XBAT35, XCT, XRN4, XTH20, XTH31, XTH32, XTR6, XYL1, YLS5, YUC2, YUC8,
ZAC, ZAP1, ZAT6, ZF2, ZFP2, ZFP5, ZML1
